Organism: Homo sapiens
Source: Harmonizome dataset GO Molecular Function Annotations 2015
Set type: molecular function

Genes (18):
- CD74 (CD74 molecule)
- ATP1B1 (ATPase Na+/K+ transporting subunit beta 1)
- HLA-DOA (major histocompatibility complex, class II, DO alpha)
- HLA-DMB (major histocompatibility complex, class II, DM beta)
- HLA-DOB (major histocompatibility complex, class II, DO beta)
- HSPA8 (heat shock protein family A (Hsp70) member 8)
- YWHAE (tyrosine 3-monooxygenase/tryptophan 5-monooxygenase activation protein epsilon)
- HSP90AB1 (heat shock protein 90 alpha family class B member 1)
- KLRC2 (killer cell lectin like receptor C2)
- CD81 (CD81 molecule)
- MS4A1 (membrane spanning 4-domains A1)
- PKM (pyruvate kinase M1/2)
- KLRC1 (killer cell lectin like receptor C1)
- HLA-DRB1 (major histocompatibility complex, class II, DR beta 1)
- HSP90AA1 (heat shock protein 90 alpha family class A member 1)
- ANXA11 (annexin A11)
- KLRD1 (killer cell lectin like receptor D1)
- HLA-DRA (major histocompatibility complex, class II, DR alpha)

Gene list: mhc protein complex binding
Interacting selectively and non-covalently with the major histocompatibility complex. (Gene Ontology, GO_0023023)
Link: http://amigo.geneontology.org/amigo/term/GO:0023023
